Organism: Homo sapiens
Source: miEAA, miRTarBase mature

microRNAs (41):
hsa-let-7b-5p, hsa-miR-101-3p, hsa-miR-125b-2-3p, hsa-miR-128-3p, hsa-miR-1283, hsa-miR-139-5p, hsa-miR-146b-3p, hsa-miR-187-5p, hsa-miR-1911-3p, hsa-miR-216a-3p, hsa-miR-224-5p, hsa-miR-27a-3p, hsa-miR-27b-3p, hsa-miR-3168, hsa-miR-335-5p, hsa-miR-3651, hsa-miR-3681-3p, hsa-miR-4277, hsa-miR-4320, hsa-miR-4457, hsa-miR-4662a-5p, hsa-miR-4760-3p, hsa-miR-5000-5p, hsa-miR-513a-5p, hsa-miR-513b-5p,
hsa-miR-5191, hsa-miR-548e-5p, hsa-miR-548l, hsa-miR-548n, hsa-miR-5584-3p, hsa-miR-5696, hsa-miR-579-3p, hsa-miR-664b-3p, hsa-miR-6753-5p, hsa-miR-6779-3p, hsa-miR-6840-3p, hsa-miR-6853-3p, hsa-miR-6875-3p, hsa-miR-7-1-3p, hsa-miR-7-2-3p, hsa-miR-8066

microRNA set: FAM84B
